exoribonuclease II activity
Danio rerio, Gene Ontology annotations

Catalysis of the reaction: RNA + H2O = 5'-phosphomononucleotides. Cleaves RNA in the 3' to 5' direction.

Identifier: GO:0008859
Synonyms: RNase II activity
Parent terms: is a 3'-5'-RNA exonuclease activity
Aspect: molecular function
Evidence codes: IEA electronic annotation; ISS sequence or structural similarity

Genes annotated directly (1):
- dis3l (DIS3 like exosome 3'-5' exoribonuclease): enables, IEA; ISS
